Organism: Mus musculus
Source: MSigDB 2026.2.Mm, Mammalian Phenotype Ontology

Members (8):
Hrg, Emilin1, Mfng, Akip1, Bmal1, F7, Txnip, F5

Set: MP_ABNORMAL_PROTHROMBIN_TIME
abnormal amount of time it takes plasma to clot after the addition of tissue factor e.g., platelet tissue factor, factor III, thromboplastin, CD142; measure of the quality of the extrinsic pathway of coagulation
Exact source: MP:0012354
